abnormal palatal rugae morphology
Mus musculus (genes given as human orthologs), Harmonizome dataset MPO Gene-Phenotype Associations

any structural anomaly in the series of transverse folds (ridges) of the mucosa located on the anterior third part of the secondary (hard) palate of most mammalian species; rugae are present on each side of the median palatal raphe and behind the incisive papillae, but their number and arrangement are species specific; together with the teeth and the tongue, rugae take part in mastication by helping to sense, hold and mash the food; rugae harbor various types of intraepithelial sensory structures (such as Merckel cells, corpuscular endings and free nerve endings), and play a sensory role when the food is pressed by the tongue against the hard palate (Mammalian Phenotype Ontology, MP_0009652)

Link: http://www.informatics.jax.org/searches/Phat.cgi?id=MP:0009652
Set type: phenotype
Association: gene-phenotype associations from phenotyping studies of knockout mice
Measurement: association by various assays depending on phenotype

Genes (7):
- EDA (ectodysplasin A)
- EDNRB (endothelin receptor type B)
- FGFR2 (fibroblast growth factor receptor 2)
- CHD7 (chromodomain helicase DNA binding protein 7)
- TBX22 (T-box transcription factor 22)
- SOSTDC1 (sclerostin domain containing 1)
- FGF10 (fibroblast growth factor 10)
